UMP salvage
Mus musculus, Gene Ontology annotations

Any process which produces UMP, uridine monophosphate, from derivatives of it (e.g. cytidine, uridine, cytosine) without de novo synthesis.

Identifier: GO:0044206
Synonyms: UMP biosynthesis via nucleoside salvage pathway; UMP biosynthetic process via nucleoside salvage pathway
Parent terms: is a UMP biosynthetic process; is a pyrimidine ribonucleotide salvage
Aspect: biological process
Evidence codes: IDA direct assay; IEA electronic annotation; IMP mutant phenotype; ISO sequence orthology; ISS sequence or structural similarity

Genes annotated directly (6):
- Uck2 (uridine-cytidine kinase 2): involved in, ISS; IEA; ISO; ISO PMID:27239701
- Uckl1 (uridine-cytidine kinase 1-like 1): involved in, IEA
- Upp2 (uridine phosphorylase 2): involved in, IEA
- Uck1 (uridine-cytidine kinase 1): involved in, IDA PMID:8951040; IEA; ISO
- Cda (cytidine deaminase): involved in, IDA PMID:6498945
- Upp1 (uridine phosphorylase 1): involved in, IMP PMID:11956089; IEA
